# chr17

Organism: Homo sapiens
Source: Enrichr library Chromosome Location hg19
Set type: genes lying in a chromosome band
Resource: http://hgdownload.cse.ucsc.edu/downloads.html

Genes (1526):
AA06, AANAT, AARSD1, AATF, ABCA10, ABCA5, ABCA6, ABCA8, ABCA9, ABCA9-AS1, ABCC3, ABHD15, ABI3, ABR, ACACA, ACADVL, ACAP1, ACBD4, ACE, ACLY, ACOX1, ACSF2, ACTG1, ADAM11, ADAP2,
ADORA2B, ADPRM, AFMID, AIPL1, AKAP1, AKAP10, ALDH3A1, ALDH3A2, ALDOC, ALKBH5, ALOX12, ALOX12-AS1, ALOX12B, ALOX12P2, ALOX15, ALOX15B, ALOX15P1, ALOXE3, ALYREF, AMZ2, AMZ2P1, ANAPC11, ANKFN1, ANKFY1, ANKRD13B,
ANKRD40, ANKRD40CL, AOC2, AOC3, AOC4P, AP2B1, APOH, APPBP2, ARGFXP2, ARHGAP23, ARHGAP27, ARHGAP27P1, ARHGAP27P1-BPTFP1-KPNA2P3, ARHGAP44, ARHGDIA, ARHGEF15, ARL16, ARL17A, ARL17B, ARL4D, ARL5C, ARMC7, ARRB2, ARSG, ASB16,
ASB16-AS1, ASGR1, ASGR2, ASIC2, ASPA, ASPSCR1, ATAD5, ATP1B2, ATP2A3, ATP5MC1, ATP5PD, ATP6V0A1, ATPAF2, ATXN7L3, AURKB, AXIN2, B4GALNT2, B9D1, BACC1, BAHCC1, BAIAP2, BAIAP2-DT, BCAS3, BCL6B, BECN1,
BHLHA9, BIRC5, BLMH, BLTP2, BORCS6, BPTF, BRCA1, BRIP1, BTBD17, C17orf100, C17orf107, C17orf58, C17orf67, C17orf75, C17orf78, C1QBP, C1QL1, C1QTNF1, C1QTNF1-AS1, CA10, CA4, CACNA1G, CACNA1G-AS1, CACNB1, CACNG1,
CACNG4, CACNG5, CALCOCO2, CAMKK1, CAMTA2, CANT1, CARD14, CASC17, CASC3, CASKIN2, CAVIN1, CBX1, CBX2, CBX4, CBX8, CCDC137, CCDC144A, CCDC144BP, CCDC144CP, CCDC144NL, CCDC144NL-AS1, CCDC182, CCDC200, CCDC40, CCDC42,
CCDC43, CCDC47, CCDC57, CCL1, CCL11, CCL13, CCL14, CCL15, CCL15-CCL14, CCL16, CCL18, CCL2, CCL23, CCL3, CCL3L1, CCL3L3, CCL4, CCL4L1, CCL4L2, CCL5, CCL7, CCL8, CCR10, CCR7, CCT6B,
CD300A, CD300C, CD300E, CD300LB, CD300LD, CD300LD-AS1, CD300LF, CD300LG, CD68, CD7, CD79B, CDC27, CDC42EP4, CDC6, CDK12, CDK3, CDK5R1, CDK5RAP3, CDR2L, CDRT15, CDRT15L2, CDRT15P1, CDRT15P2, CDRT4, CDRT7,
CDRT8, CENPV, CENPX, CEP112, CEP131, CEP295NL, CEP95, CFAP52, CFAP97D1, CHAD, CHCT1, CHD3, CHMP6, CHRNB1, CHRNE, CISD3, CLDN7, CLEC10A, CLTC, CLUH, CNP, CNTD1, CNTNAP1, CNTROB, COA3,
COASY, COG1, COIL, COL1A1, COPRS, COPS3, COPZ2, CORO6, COX10, COX10-DT, COX11, CPD, CPSF4L, CRHR1, CRK, CRLF3, CRYBA1, CSF3, CSH1, CSH2, CSHL1, CSNK1D, CTC1, CTDNEP1, CTNS,
CUEDC1, CWC25, CXCL16, CYB561, CYB5D1, CYB5D2, CYBC1, CYGB, CYTH1, DBF4B, DBIL5P, DCAF7, DCAKD, DCXR, DDX42, DDX5, DDX52, DERL2, DGKE, DHRS11, DHRS13, DHRS7B, DHRS7C, DHX33, DHX40,
DHX58, DHX8, DLG4, DLX3, DLX4, DNAAF19, DNAH17, DNAH17-AS1, DNAH2, DNAH9, DNAI2, DNAJC7, DOC2B, DPH1, DPRXP4, DRC3, DRG2, DUS1L, DUSP14, DUSP3, DVL2, DYNLL2, EFCAB13, EFCAB13-DT, EFCAB3,
EFCAB5, EFNB3, EFTUD2, EIF1, EIF4A1, EIF4A3, EIF5A, ELAC2, ELP5, EMC6, EME1, ENDOV, ENGASE, ENO3, ENPP7, EPN2, EPN2-AS1, EPN2-IT1, EPN3, EPOP, EPX, ERAL1, ERBB2, ERLN, ERN1,
ETV4, EVI2A, EVI2B, EVPL, EVPLL, EXOC7, EZH1, FAAP100, FADS6, FAM106A, FAM106B, FAM106C, FAM117A, FAM171A2, FAM20A, FAM215A, FAM222B, FAM27E5, FASN, FBF1, FBXL20, FBXO39, FBXO47, FBXW10, FBXW10B,
FDXR, FGF11, FKBP10, FLCN, FLII, FLJ36000, FLJ40194, FLJ45513, FLOT2, FMNL1, FN3K, FN3KRP, FNDC8, FOXJ1, FOXK2, FOXN1, FOXO3B, FSCN2, FTSJ3, FXR2, FZD2, G6PC1, G6PC3, GAA, GABARAP,
GALK1, GALR2, GAS2L2, GAS7, GAST, GCGR, GDPD1, GEMIN4, GFAP, GGA3, GGNBP2, GGT6, GH1, GH2, GHDC, GID4, GIP, GIT1, GJC1, GJD3, GLOD4, GLP2R, GLTPD2, GNA13, GNGT2,
GOSR1, GOSR2, GP1BA, GPATCH8, GPR142, GPR179, GPRC5C, GPS1, GPS2, GRAP, GRAPL, GRB2, GRB7, GRIN2C, GRN, GSDMA, GSDMB, GSG1L2, GUCY2D, H1-9P, H3-3B, HAP1, HASPIN, HCRT, HDAC5,
HEATR6, HEATR9, HELZ, HES7, HEXD, HEXIM1, HEXIM2, HGS, HIC1, HID1, HID1-AS1, HIGD1B, HLF, HNF1B, HOXB-AS1, HOXB-AS3, HOXB1, HOXB13, HOXB2, HOXB3, HOXB4, HOXB5, HOXB6, HOXB7, HOXB8,
HOXB9, HROB, HS3ST3A1, HS3ST3B1, HSD17B1, HSF5, HSPB9, ICAM2, IFI35, IFT20, IGF2BP1, IGFBP4, IKZF3, IL40, INCA1, INPP5K, INTS2, ITGA2B, ITGA3, ITGAE, ITGB3, ITGB4, JMJD6, JPT1, JUP,
KANSL1, KANSL1-AS1, KAT2A, KAT7, KCNAB3, KCNH4, KCNH6, KCNJ12, KCNJ16, KCNJ18, KCNJ2, KCNJ2-AS1, KCTD11, KCTD2, KDM6B, KIAA0753, KIF18B, KIF19, KIF1C, KIF2B, KLHL10, KLHL11, KPNA2, KPNB1, KRABD2,
KRT10, KRT10-AS1, KRT12, KRT13, KRT14, KRT15, KRT16, KRT16P1, KRT16P2, KRT16P3, KRT17, KRT17P1, KRT17P2, KRT17P5, KRT18P55, KRT19, KRT20, KRT222, KRT23, KRT24, KRT25, KRT26, KRT27, KRT28, KRT31,
KRT32, KRT33A, KRT33B, KRT34, KRT35, KRT36, KRT37, KRT38, KRT39, KRT40, KRT42P, KRT9, KRTAP1-1, KRTAP1-3, KRTAP1-4, KRTAP1-5, KRTAP16-1, KRTAP17-1, KRTAP2-1, KRTAP2-2, KRTAP2-3, KRTAP2-4, KRTAP29-1, KRTAP3-1, KRTAP3-2,
KRTAP3-3, KRTAP4-1, KRTAP4-11, KRTAP4-12, KRTAP4-2, KRTAP4-3, KRTAP4-4, KRTAP4-5, KRTAP4-6, KRTAP4-7, KRTAP4-8, KRTAP4-9, KRTAP9-1, KRTAP9-2, KRTAP9-3, KRTAP9-4, KRTAP9-6, KRTAP9-7, KRTAP9-8, KRTAP9-9, KSR1, LASP1, LASP1NB, LGALS3BP, LGALS9,
LGALS9B, LGALS9C, LHX1, LIAT1, LIG3, LIMD2, LINC00324, LINC00469, LINC00482, LINC00511, LINC00670, LINC00671, LINC00673, LINC00674, LINC00868, LINC00910, LINC00974, LINC01028, LINC01152, LINC01180, LINC01476, LINC01482, LINC01483, LINC01497, LINC01563,
LINC01970, LINC01973, LINC01976, LINC01978, LINC01979, LINC01987, LINC01989, LINC01993, LINC01996, LINC01999, LINC02003, LINC02071, LINC02072, LINC02075, LINC02076, LINC02078, LINC02079, LINC02080, LINC02087, LINC02089, LINC02091, LINC02092, LINC02097, LINC02210, LINC02210-CRHR1,
LINC02563, LINC02693, LINC02875, LLGL1, LLGL2, LMTK1, LOC100128006, LOC100128288, LOC100130370, LOC100130520, LOC100130950, LOC100131347, LOC100134391, LOC100287042, LOC100287072, LOC100288866, LOC100294362, LOC100505782, LOC100506388, LOC100507002, LOC100507351, LOC100996842, LOC101559451, LOC101927018, LOC101927166,
LOC101927539, LOC101927557, LOC101927666, LOC101927727, LOC101927755, LOC101927839, LOC101927855, LOC101927877, LOC101927911, LOC101928000, LOC101928021, LOC101928251, LOC101928266, LOC101928418, LOC101928475, LOC101928674, LOC101928855, LOC101929552, LOC101929767, LOC102723471, LOC102723517, LOC102724009, LOC102724532, LOC102724596, LOC103021295,
LOC105274304, LOC105371430, LOC105371485, LOC105371506, LOC105371592, LOC105371703, LOC105371730, LOC105371789, LOC105371795, LOC105371814, LOC105371824, LOC105371849, LOC105371880, LOC105371899, LOC105371907, LOC105371925, LOC107133515, LOC107985033, LOC108783654, LOC284009, LOC284023, LOC339166, LOC339260, LOC388436, LOC440434,
LOC440461, LOC653653, LOC728392, LOC729683, LOC79999, LPO, LRRC37A, LRRC37A11P, LRRC37A2, LRRC37A3, LRRC37A4P, LRRC37A8P, LRRC37B, LRRC3C, LRRC45, LRRC46, LRRC59, LRRC75A, LSM12, LUC7L3, LYRM9, LYZL6, MAFG, MAFG-AS1, MAGOH2P,
MAP2K3, MAP2K4, MAP2K6, MAP3K14, MAP3K14-AS1, MAP3K3, MAPK7, MAPK8IP1P2, MAPT, MAPT-AS1, MAPT-IT1, MARCHF10, MBTD1, MCRIP1, MED1, MED11, MED13, MED24, MED31, MED9, MEIOC, MEIS3P1, MEOX1, METRNL, METTL16,
METTL23, METTL2A, MFAP4, MFSD11, MFSD6L, MGAT5B, MGC12916, MGC16275, MIEF2, MIEN1, MIF4GD, MILR1, MINK1, MIR10A, MIR1180, MIR1203, MIR1250, MIR1253, MIR1269B, MIR1288, MIR132, MIR142, MIR144, MIR152, MIR193A,
MIR195, MIR196A1, MIR21, MIR2117, MIR212, MIR22, MIR22HG, MIR2909, MIR301A, MIR3064, MIR3065, MIR3183, MIR3184, MIR3185, MIR3186, MIR324, MIR338, MIR33B, MIR3614, MIR3615, MIR365B, MIR3678, MIR378J, MIR423, MIR4314,
MIR4315-1, MIR4315-2, MIR4316, MIR451A, MIR451B, MIR4520-1, MIR4520-2, MIR4521, MIR4522, MIR4523, MIR4524A, MIR4524B, MIR4525, MIR4538, MIR454, MIR4723, MIR4724, MIR4725, MIR4726, MIR4727, MIR4728, MIR4729, MIR4730, MIR4731, MIR4732,
MIR4733, MIR4734, MIR4736, MIR4737, MIR4738, MIR4739, MIR4740, MIR497, MIR497HG, MIR5010, MIR5047, MIR5089, MIR548AA2, MIR548AT, MIR548D2, MIR6080, MIR6129, MIR6165, MIR632, MIR633, MIR634, MIR635, MIR636, MIR6510, MIR6516,
MIR657, MIR6776, MIR6777, MIR6778, MIR6779, MIR6780A, MIR6781, MIR6782, MIR6783, MIR6784, MIR6785, MIR6786, MIR6787, MIR6864, MIR6865, MIR6866, MIR6867, MIR6868, MIR6883, MIR6884, MIR744, MIR8059, MIS12, MKS1, MLLT6,
MLX, MMD, MMP28, MNT, MPDU1, MPO, MPP2, MPP3, MPRIP, MRC2, MRM1, MRM3, MRPL10, MRPL12, MRPL27, MRPL38, MRPL45, MRPL45P2, MRPL58, MRPS23, MRPS7, MSI2, MSL1, MSX2P1, MTMR4,
MTNAP1, MTRNR2L1, MTVR2, MXRA7, MYADML2, MYBBP1A, MYCBPAP, MYH1, MYH10, MYH13, MYH2, MYH3, MYH4, MYH8, MYHAS, MYL4, MYO15A, MYO15B, MYO18A, MYO19, MYO1C, MYO1D, MYOCD, NAA38, NACA2,
NAGLU, NAGS, NARF, NAT9, NATD1, NBR1, NBR2, NCBP3, NCOR1, NDEL1, NDUFAF8, NEK8, NEURL4, NEUROD2, NF1, NFE2L1, NGFR, NHERF1, NKIRAS2, NLE1, NLGN2, NLK, NLRP1, NME1, NME1-NME2,
NME2, NMT1, NOG, NOL11, NOS2, NOS2P3, NOTUM, NPB, NPEPPS, NPLOC4, NPTX1, NR1D1, NSF, NSFP1, NSRP1, NT5C, NT5C3B, NT5M, NTN1, NUFIP2, NUP85, NUP88, NXN, NXPH3, ODAD4,
ODF4, OGFOD3, OMG, OR1A1, OR1A2, OR1D2, OR1D4, OR1D5, OR1E1, OR1E2, OR1E3, OR1G1, OR3A1, OR3A2, OR3A3, OR3A4P, OR4D1, OR4D2, ORMDL3, OSBPL7, OTOP2, OTOP3, OVCA2, OXLD1, P2RX1,
P2RX5, P2RX5-TAX1BP3, P3H4, P4HB, PAFAH1B1, PCGF2, PCTP, PCYT2, PDE6G, PDK2, PECAM1, PELP1, PEMT, PER1, PEX12, PFAS, PFN1, PGAP3, PGBDF, PGS1, PHB1, PHF12, PHF23, PHOSPHO1, PICART1,
PIGL, PIGS, PIGW, PIK3R5, PIK3R6, PIMREG, PIP4K2B, PIPOX, PIRT, PITPNA, PITPNA-AS1, PITPNC1, PITPNM3, PLCD3, PLD2, PLD6, PLEKHH3, PLEKHM1, PLEKHM1P1, PLSCR3, PLXDC1, PMP22, PNMT, PNPO, POLDIP2,
POLG2, POLR2A, PPM1D, PPM1E, PPP1R1B, PPP1R27, PPP1R9B, PPY, PPY2P, PRAC1, PRAC2, PRCD, PRKAR1A, PRKCA, PRKCA-AS1, PRO1804, PROCA1, PRPF8, PRPSAP1, PRPSAP2, PRR11, PRR15L, PRR29, PRR29-AS1, PSMB3,
PSMB6, PSMC3IP, PSMC5, PSMD11, PSMD12, PSMD3, PSME3, PTGES3L, PTGES3L-AARSD1, PTRH2, PVALEF, PYCR1, PYY, PYY2, QRICH2, QTGAL, RAB11FIP4, RAB34, RAB37, RAB40B, RAB5C, RABEP1, RAC3, RAD51C, RAD51D,
RAD51L3-RFFL, RAI1, RAI1-AS1, RAMP2, RAMP2-AS1, RANGRF, RAP1GAP2, RAPGEFL1, RARA, RARA-AS1, RASD1, RASL10B, RBFOX3, RCVRN, RDM1, RECQL5, RETREG3, RFFL, RFLNB, RFNG, RGS9, RHBDF2, RHBDL3, RHOT1, RILP,
RNASEK, RNASEK-C17orf49, RND2, RNF112, RNF126P1, RNF135, RNF157, RNF157-AS1, RNF167, RNF213, RNF222, RNF43, RNFT1, ROCR, RPA1, RPAIN, RPH3AL, RPL19, RPL23, RPL23A, RPL23AP87, RPL26, RPL27, RPL29P2, RPL38,
RPRML, RPS6KB1, RPTOR, RSAD1, RSKR, RTN4RL1, RUNDC1, RUNDC3A, RUNDC3A-AS1, SACK1G, SAMD14, SAP30BP, SARM1, SAT2, SCARF1, SCARNA16, SCARNA20, SCARNA21, SCAT1, SCIMP, SCN4A, SCO1, SCPEP1, SCRN2, SDF2,
SDK2, SEBOX, SEC14L1, SECTM1, SENP3, SENP3-EIF4A1, SEPTIN4, SEPTIN4-AS1, SEPTIN9, SERPINF1, SERPINF2, SEZ6, SGCA, SGSH, SGSM2, SH3GL1P1, SH3GL1P2, SHBG, SHISA6, SHMT1, SHPK, SIRT7, SKA2, SKAP1, SKAP1-AS2,
SLC13A2, SLC13A5, SLC16A11, SLC16A13, SLC16A3, SLC16A5, SLC16A6, SLC25A10, SLC25A11, SLC25A19, SLC25A35, SLC25A39, SLC26A11, SLC2A4, SLC35B1, SLC35G3, SLC35G6, SLC38A10, SLC38A12, SLC39A11, SLC43A2, SLC46A1, SLC47A1, SLC47A2, SLC4A1,
SLC52A1, SLC5A10, SLC6A4, SLFN11, SLFN12, SLFN12L, SLFN13, SLFN14, SLFN5, SMARCD2, SMARCE1, SMCR2, SMCR5, SMCR8, SMG6, SMG8, SMIM5, SMTNL2, SMURF2, SMYD4, SNF8, SNHG16, SNHG20, SNHG25, SNHG29,
SNHG30, SNORA21, SNORA21B, SNORA38B, SNORA48, SNORA50C, SNORA59A, SNORA59B, SNORA67, SNORA90, SNORD10, SNORD104, SNORD124, SNORD134, SNORD163, SNORD1A, SNORD1B, SNORD1C, SNORD42A, SNORD42B, SNORD49A, SNORD49B, SNORD4A, SNORD4B, SNORD65,
SNORD7, SNORD91A, SNORD91B, SNX11, SOCS3, SOCS7, SOST, SOX15, SOX9, SOX9-AS1, SP2, SP2-AS1, SP6, SPACA3, SPAG5, SPAG5-AS1, SPAG7, SPAG9, SPATA20, SPATA22, SPATA32, SPDYE4, SPECC1, SPEM1, SPEM2,
SPHK1, SPMAP1, SPNS2, SPNS3, SPOP, SPPL2C, SRCIN1, SREBF1, SRP68, SRR, SRSF1, SRSF2, SSH2, SSTR2, ST6GALNAC1, ST6GALNAC2, STAC2, STARD3, STAT3, STAT5A, STAT5B, STH, STRADA, STX8, STXBP4,
SUMO2, SUPT4H1, SUPT6H, SUZ12, SUZ12P1, SYNGR2, SYNRG, TAC4, TACO1, TADA2A, TAF15, TANC2, TAOK1, TAX1BP3, TBC1D16, TBC1D26, TBC1D28, TBC1D29P, TBC1D3, TBC1D3B, TBC1D3C, TBC1D3D, TBC1D3E, TBC1D3F, TBC1D3G,
TBC1D3H, TBC1D3I, TBC1D3K, TBC1D3L, TBC1D3P1-DHX40P1, TBC1D3P2, TBC1D3P5, TBCD, TBKBP1, TBX2, TBX2-AS1, TBX21, TBX4, TCAM1P, TCAP, TEFM, TEKT1, TEKT3, TEN1, TEN1-CDK3, TEPSIN, TEX14, TEX19, TEX2, THRA,
TILAM, TIMM22, TIMP2, TK1, TLCD1, TLCD2, TLCD3A, TLK2, TM4SF5, TMC6, TMC8, TMEM100, TMEM101, TMEM102, TMEM105, TMEM106A, TMEM107, TMEM11, TMEM132E, TMEM132E-DT, TMEM220, TMEM220-AS1, TMEM235, TMEM238L, TMEM256,
TMEM256-PLSCR3, TMEM88, TMEM92, TMEM92-AS1, TMEM94, TMEM95, TMEM97, TMEM98, TMIGD1, TMUB2, TNFAIP1, TNFRSF13B, TNFSF12, TNFSF12-TNFSF13, TNFSF13, TNK1, TNRC6C, TNS4, TOB1, TOB1-AS1, TOM1L1, TOM1L2, TOP2A, TOP3A, TP53,
TP53I13, TRAF4, TRAPPC1, TRARG1, TRIM16, TRIM16L, TRIM25, TRIM37, TRIM47, TRIM65, TRPV1, TRPV2, TRPV3, TSEN54, TSPAN10, TSPOAP1, TSPOAP1-AS1, TSR1, TTC19, TTLL6, TTYH2, TUBD1, TUBG1, TUBG2, TVP23B,
TVP23C, TVP23C-CDRT4, TXNDC17, UBALD2, UBB, UBBP4, UBE2G1, UBE2O, UBE2Z, UBTF, ULK2, UNC119, UNC13D, UNC45B, UNK, USH1G, USP22, USP32, USP32P1, USP32P2, USP32P3, USP36, USP43, USP6, UTP18,
UTP6, UTS2R, VAMP2, VAT1, VCF1, VEZF1, VMA12, VMO1, VMP1, VPS25, VPS53, VTN, WBP2, WDR45B, WDR81, WFDC21P, WFIKKN2, WIPF2, WIPI1, WNK4, WNT3, WNT9B, WRAP53, WSB1, WSCD1,
XAF1, XYLT2, YBX2, YPEL2, YWHAE, YWHAEP7, ZACN, ZBTB4, ZFP3, ZMYND15, ZNF18, ZNF207, ZNF232, ZNF286A, ZNF286B, ZNF287, ZNF385C, ZNF594, ZNF624, ZNF652, ZNF750, ZNF830, ZNHIT3, ZPBP2, ZSWIM7,
ZZEF1
